Organism: Homo sapiens
Source: Enrichr library Rummagene transcription factors
Set type: gene sets mined from supplementary tables of open-access papers
Resource: https://rummagene.com/

Genes (35):
- FOSL1 (FOS like 1, AP-1 transcription factor subunit)
- FOXO1 (forkhead box O1)
- FOXO3 (forkhead box O3)
- FRS2 (fibroblast growth factor receptor substrate 2)
- FST (follistatin)
- G0S2 (G0/G1 switch 2)
- GADD45A (growth arrest and DNA damage inducible alpha)
- GADD45B (growth arrest and DNA damage inducible beta)
- GATA3 (GATA binding protein 3)
- GATA6 (GATA binding protein 6)
- GBP1 (guanylate binding protein 1)
- GBP2 (guanylate binding protein 2)
- GBP3 (guanylate binding protein 3)
- GBP5 (guanylate binding protein 5)
- GDF15 (growth differentiation factor 15)
- HAS2 (hyaluronan synthase 2)
- HBEGF (heparin binding EGF like growth factor)
- HDAC9 (histone deacetylase 9)
- HES1 (hes family bHLH transcription factor 1)
- HIVEP1 (HIVEP zinc finger 1)
- ICAM1 (intercellular adhesion molecule 1)
- IDO1 (indoleamine 2,3-dioxygenase 1)
- IER3 (immediate early response 3)
- IFI35 (interferon induced protein 35)
- IFI44L (interferon induced protein 44 like)
- IFIH1 (interferon induced with helicase C domain 1)
- IFIT1 (interferon induced protein with tetratricopeptide repeats 1)
- IFIT1B (interferon induced protein with tetratricopeptide repeats 1B)
- IFIT2 (interferon induced protein with tetratricopeptide repeats 2)
- IFIT3 (interferon induced protein with tetratricopeptide repeats 3)
- IFITM1 (interferon induced transmembrane protein 1)
- IFITM2 (interferon induced transmembrane protein 2)
- IFITM3 (interferon induced transmembrane protein 3)
- MNDA (myeloid cell nuclear differentiation antigen)
- PYHIN1 (pyrin and HIN domain family member 1)

Gene list: PMC9175532-41598 2022 13585 MOESM2 ESM.docx-1-FOSB FOSB
Study: PMC9175532
